Organism: Mus musculus
Source: Mouse Genome Informatics, Mammalian Phenotype annotations of single-gene genotypes

Genes whose perturbation gives this phenotype (8):
- Ccn3 (cellular communication network factor 3): Ccn3<tm1.1Ecan>/Ccn3<tm1.1Ecan> PMID:19934377
- Cxxc5 (CXXC finger 5): Cxxc5<tm1Kych>/Cxxc5<tm1Kych> PMID:25633194
- Esr2 (estrogen receptor 2 (beta)): Esr2<tm1Unc>/Esr2<tm1Unc> PMID:14753739
- F2r (coagulation factor II thrombin receptor): F2r<tm1Ajc>/F2r<tm1Ajc> PMID:25460576
- Fgfr3 (fibroblast growth factor receptor 3): Fgfr3<tm1Dor>/Fgfr3<tm1Dor> PMID:8630492; Fgfr3<tm1Wei>/Fgfr3<tm1Wei> PMID:10200283; Fgfr3<tm1Led>/Fgfr3<tm1Led> PMID:8601314; 3 more
- Slc5a1 (solute carrier family 5 (sodium/glucose cotransporter), member 1): Slc5a1<Gt(OST315271)Lex>/Slc5a1<Gt(OST315271)Lex> PMID:23149623
- Socs2 (suppressor of cytokine signaling 2): Socs2<tm1Wehi>/Socs2<tm1Wehi> PMID:10890450
- Sost (sclerostin): Sost<tm1Paz>/Sost<tm1Paz> PMID:18269310

Phenotype: long femur
increased length of the long bone of the thigh
Identifier: MP:0004348
Synonyms: increased femur length
Parent terms: is a increased length of long bones; is a increased femur size
